Organism: Mus musculus
Source: Gene Ontology annotations
Aspect: biological process
Evidence codes: ISO sequence orthology

Genes annotated directly (1):
- Lgals3 (lectin, galactose binding, soluble 3): involved in, ISO

GO term: negative regulation of cell proliferation in bone marrow
Any process that stops, prevents or reduces the frequency, rate or extent of cell proliferation in bone marrow.
Identifier: GO:1903769
Synonyms: down regulation of bone marrow cell proliferation; down regulation of cell proliferation in bone marrow; down-regulation of bone marrow cell proliferation; down-regulation of cell proliferation in bone marrow; downregulation of bone marrow cell proliferation; downregulation of cell proliferation in bone marrow
Parent terms: is a negative regulation of cell population proliferation; is a regulation of cell proliferation in bone marrow
Regulates: negatively regulates cell proliferation in bone marrow
